hyperimmunoglobulinemia D periodic fever syndrome
Mus musculus, Alliance of Genome Resources disease annotations

A hyperimmunoglobulin syndrome that is characterized as periodic fever from early infancy accompanied by elevated serum C-reactive protein and that has material basis in homozygous or compound heterozygous mutation in the gene encoding mevalonate kinase (MVK) on chromosome 12q24.

Identifier: DOID:0081450
Synonyms: hyper IgD syndrome; hyper IgD syndromes; HYPERIMMUNOGLOBULIN D WITH PERIODIC FEVER; hyperimmunoglobulinemia D; hyperimmunoglobulinemia D and periodic fever syndrome; periodic fever, Dutch type
Parent terms: is a hyperimmunoglobulin syndrome
Evidence codes: IEA electronic annotation; TAS traceable author statement

Associated genes (1):
- Mvk (mevalonate kinase): implicated via orthology, IEA based on MVK (Hsa) | implicated, TAS (Mvk<Gt(OST201716)Lex>) PMID:18008182; TAS PMID:36189795
